GO term: UDP biosynthetic process
Species: Saccharomyces cerevisiae S288C
Database: Gene Ontology annotations
Description: The chemical reactions and pathways resulting in the formation of UDP, uridine (5'-)diphosphate.
Identifier: GO:0006225
Synonyms: UDP anabolism; UDP biosynthesis; UDP formation; UDP synthesis
Parent terms: is a pyrimidine ribonucleoside diphosphate biosynthetic process; is a pyrimidine ribonucleotide biosynthetic process; is a UDP metabolic process
Aspect: biological process
Evidence codes: IBA biological aspect of ancestor

Genes annotated directly (1):
- URA6 (bifunctional uridylate/adenylate kinase): involved in, IBA
